Compounds and their targets, DGIdb
Organism: Homo sapiens

AVA-101: VEGFA (TTD)
3-phenyl-5-ureidoisothiazole-4-carboximide and 3-amino-5-phenylisothiazole derivative 1: VEGFA (TTD)
Antibodie derivative 11: VEGFA (TTD)
Antibodie derivative 7: VEGFA (TTD)
Antibodie derivative 8: VEGFA (TTD)
Indoline derivative 14: VEGFA (TTD)
Oxetane 3,3-dicarboxamide compound 2: VEGFA (TTD)
Pyridine derivative 3: VEGFA (TTD)
Pyridine derivative 4: VEGFA (TTD)
Pyridine derivative 6: VEGFA (TTD)
Quinoline and quinazoline derivative 7: VEGFA (TTD)
Quinoline and quinazoline derivative 9: VEGFA (TTD)
Antibodie derivative 2: VEGFA (TTD)
Antibodie derivative 3: VEGFA (TTD)
Antibodie derivative 9: VEGFA (TTD)
Carbamide derivative 15: VEGFA (TTD)
Carbamide derivative 16: VEGFA (TTD)
Carbamide derivative 17: VEGFA (TTD)
Carbamide derivative 18: VEGFA (TTD)
Carbamide derivative 19: VEGFA (TTD)
Carbamide derivative 20: VEGFA (TTD)
Conjugated 3-(indolyl)-and 3-(azaindolyl)-4-arylmaleimide compound 1: VEGFA (TTD)
Indoline derivative 12: VEGFA (TTD)
Indoline derivative 19: VEGFA (TTD)
Indoline derivative 21: VEGFA (TTD)
Oxetane 3,3-dicarboxamide compound 1: VEGFA (TTD)
PMID28621580-Compound-WO2014079545C69: VEGFA (TTD)
Pyridine derivative 2: VEGFA (TTD)
Pyridine derivative 9: VEGFA (TTD)
Pyrimidine derivative 10: VEGFA (TTD)
Quinoline and quinazoline derivative 10: VEGFA (TTD)
Quinoline and quinazoline derivative 3: VEGFA (TTD)
Quinoline and quinazoline derivative 8: VEGFA (TTD)
PF-06439535: VEGFA (TTD)
SNN-0029: VEGFA (TTD)
NM-3: VEGFA (TTD); DIABLO (NCI)
VEGLIN: VEGFA (TdgClinicalTrial)
SB-509: VEGFA (TdgClinicalTrial)
VEGF-121: VEGFA (TdgClinicalTrial)
VEGF GENE THERAPY: VEGFA (TdgClinicalTrial)
